# Peritonitis

Organism: Homo sapiens
Source: Human Phenotype Ontology gene annotations

Inflammation of the peritoneum.

Genes with this phenotype in their diseases (47):
- ACTN4 (actinin alpha 4): Hereditary steroid-resistant nephrotic syndrome (ORPHA:656, very rare)
- ANKFY1 (ankyrin repeat and FYVE domain containing 1): Hereditary steroid-resistant nephrotic syndrome (ORPHA:656, very rare)
- ANLN (anillin, actin binding protein): Hereditary steroid-resistant nephrotic syndrome (ORPHA:656, very rare)
- APOL1 (apolipoprotein L1): Hereditary steroid-resistant nephrotic syndrome (ORPHA:656, very rare)
- ARHGAP24 (Rho GTPase activating protein 24): Hereditary steroid-resistant nephrotic syndrome (ORPHA:656, very rare)
- ARHGDIA (Rho GDP dissociation inhibitor alpha): Hereditary steroid-resistant nephrotic syndrome (ORPHA:656, very rare)
- AVIL (advillin): Hereditary steroid-resistant nephrotic syndrome (ORPHA:656, very rare)
- BRCA1 (BRCA1 DNA repair associated): Primary peritoneal carcinoma (ORPHA:168829, very frequent)
- CALR (calreticulin): Budd-Chiari syndrome (ORPHA:131, occasional)
- CD2AP (CD2 associated protein): Hereditary steroid-resistant nephrotic syndrome (ORPHA:656, very rare)
- CFB (complement factor B): complement factor b deficiency (OMIM:615561)
- COL4A3 (collagen type IV alpha 3 chain): Hereditary steroid-resistant nephrotic syndrome (ORPHA:656, very rare)
- COQ8B (coenzyme Q8B): Hereditary steroid-resistant nephrotic syndrome (ORPHA:656, very rare)
- CRB2 (crumbs cell polarity complex component 2): Hereditary steroid-resistant nephrotic syndrome (ORPHA:656, very rare)
- DAAM2 (dishevelled associated activator of morphogenesis 2): Hereditary steroid-resistant nephrotic syndrome (ORPHA:656, very rare)
- ELANE (elastase, neutrophil expressed): Cyclic neutropenia (ORPHA:2686, very rare)
- EMP2 (epithelial membrane protein 2): Hereditary steroid-resistant nephrotic syndrome (ORPHA:656, very rare)
- F5 (coagulation factor V): Budd-Chiari syndrome (ORPHA:131, occasional)
- FOCAD (focadhesin): liver disease, severe congenital (OMIM:619991, 1/14)
- GAPVD1 (GTPase activating protein and VPS9 domains 1): Hereditary steroid-resistant nephrotic syndrome (ORPHA:656, very rare)
- INF2 (inverted formin 2): Hereditary steroid-resistant nephrotic syndrome (ORPHA:656, very rare)
- JAK2 (Janus kinase 2): Budd-Chiari syndrome (ORPHA:131, occasional)
- KANK2 (KN motif and ankyrin repeat domains 2): Hereditary steroid-resistant nephrotic syndrome (ORPHA:656, very rare)
- LAMA5 (laminin subunit alpha 5): Hereditary steroid-resistant nephrotic syndrome (ORPHA:656, very rare)
- MAGI2 (membrane associated guanylate kinase, WW and PDZ domain containing 2): Hereditary steroid-resistant nephrotic syndrome (ORPHA:656, very rare)
- MEFV (MEFV innate immunity regulator, pyrin): familial Mediterranean fever, autosomal dominant (OMIM:134610); Familial Mediterranean fever (ORPHA:342, occasional); autosomal recessive familial Mediterranean fever (OMIM:249100, 164/175)
- MVK (mevalonate kinase): Hyperimmunoglobulinemia D with periodic fever (ORPHA:343, occasional)
- MYH11 (myosin heavy chain 11): megacystis-microcolon-intestinal hypoperistalsis syndrome 2 (OMIM:619351, 1/1)
- MYO1E (myosin IE): Hereditary steroid-resistant nephrotic syndrome (ORPHA:656, very rare)
- NCF2 (neutrophil cytosolic factor 2): granulomatous disease, chronic, autosomal recessive, cytochrome b-positive, type 2 (OMIM:233710, 1/4)
- NPHS1 (NPHS1 adhesion molecule, nephrin): Hereditary steroid-resistant nephrotic syndrome (ORPHA:656, very rare)
- NPHS2 (NPHS2 stomatin family member, podocin): Hereditary steroid-resistant nephrotic syndrome (ORPHA:656, very rare)
- NUP107 (nucleoporin 107): Hereditary steroid-resistant nephrotic syndrome (ORPHA:656, very rare)
- NUP133 (nucleoporin 133): Hereditary steroid-resistant nephrotic syndrome (ORPHA:656, very rare)
- NUP160 (nucleoporin 160): Hereditary steroid-resistant nephrotic syndrome (ORPHA:656, very rare)
- NUP205 (nucleoporin 205): Hereditary steroid-resistant nephrotic syndrome (ORPHA:656, very rare)
- NUP37 (nucleoporin 37): Hereditary steroid-resistant nephrotic syndrome (ORPHA:656, very rare)
- NUP85 (nucleoporin 85): Hereditary steroid-resistant nephrotic syndrome (ORPHA:656, very rare)
- NUP93 (nucleoporin 93): Hereditary steroid-resistant nephrotic syndrome (ORPHA:656, very rare)
- PAX2 (paired box 2): Hereditary steroid-resistant nephrotic syndrome (ORPHA:656, very rare)
- PLCE1 (phospholipase C epsilon 1): Hereditary steroid-resistant nephrotic syndrome (ORPHA:656, very rare)
- PTPRO (protein tyrosine phosphatase receptor type O): Hereditary steroid-resistant nephrotic syndrome (ORPHA:656, very rare)
- TBC1D8B (TBC1 domain family member 8B): Hereditary steroid-resistant nephrotic syndrome (ORPHA:656, very rare)
- TNFRSF1A (TNF receptor superfamily member 1A): Tumor necrosis factor receptor 1 associated periodic syndrome (ORPHA:32960, occasional)
- TRAF3 (TNF receptor associated factor 3): immunodeficiency 132B (OMIM:621096, 1/9)
- TRPC6 (transient receptor potential cation channel subfamily C member 6): Hereditary steroid-resistant nephrotic syndrome (ORPHA:656, very rare)
- WT1 (WT1 transcription factor): Hereditary steroid-resistant nephrotic syndrome (ORPHA:656, very rare)

Further genes annotated to more specific terms (1):
CDC45

Identifier: HP:0002586
Synonyms: Inflammation of the peritoneum
Parent terms: is a Abnormal peritoneum morphology; is a Serositis
Child terms with annotated genes: Meconium peritonitis (1)
